Organism: Homo sapiens
Source: Enrichr library DisGeNET
Set type: genes associated with a disease
Resource: https://www.disgenet.org

Genes (11):
DHCR7, GPC3, ALG9, GDF1, GLI3, PTEN, LBR, GPC4, FOXF1, AKT1, WNT3

Gene set: Abnormal lung lobation
